Set: Respiratory System
Species: Homo sapiens
Database: Enrichr library PhenGenI Association 2021
Set type: genes mapped to variants associated with a trait
Resource: https://www.ncbi.nlm.nih.gov/gap/phegeni

Genes (14):
SCG2, AP1S3, CYP19A1, YWHAQP3, BCL11B, MTCL2, SDR9C7, MAGI2, NT5C3B, ZNF385D, RPL3P4, DOCK1, C10orf90, TIPE3
